Organism: Mus musculus
Source: miEAA, GO Annotations indirect mature

microRNAs (1):
- mmu-miR-802-5p

microRNA set: nephric duct development (GO:0072176)
